Organism: Caenorhabditis elegans
Source: WormBase anatomy annotations

Genes expressed here (6):
- vab-7 (Homeobox protein vab-7): WBPaper00002462; WBPaper00040986
- pal-1 (Homeobox protein pal-1): WBPaper00040986; WBPaper00004499
- hnd-1 (Hand transcription factor 1): WBPaper00040986 | uncertain, WBPaper00006002
- hlh-1 (Myoblast determination protein 1 homolog): WBPaper00040986; WBPaper00001358; WBPaper00031983
- hcp-3 (Histone H3-like centromeric protein hcp-3): uncertain, WBPaper00005281
- hlh-2 (Helix-loop-helix protein hlh-2): WBPaper00002826

Genes expressed here: WBPaper00040986 (34):
die-1 skr-8 his-72 mep-1 lin-13 tbx-9 eor-1 sea-1 sma-9 mir-57 saeg-2 cwn-1 myrf-2 lsy-27 aptf-4 ZK185.1 moe-3 dhhc-10 mml-1 lin-39 sdc-2 attf-2 tbx-11 nfyb-1 sdz-28
F16B12.6 eef-1A.1 egl-27 swsn-7 hmg-1.2 pbrm-1 B0310.2 tbx-8 T22C8.3

Structure: Cppp
embryonic cell
Identifier: WBbt:0006268
Parent terms: is a embryonic cell
